Organism: Gallus gallus
Source: Gene Ontology annotations
Aspect: cellular component
Evidence codes: IBA biological aspect of ancestor; IEA electronic annotation; ISA sequence alignment; ISS sequence or structural similarity

Genes annotated directly (8):
- ALDOB (aldolase, fructose-bisphosphate B): located in, IEA; ISA PMID:2985560
- CCDC18 (coiled-coil domain containing 18): is active in, IBA
- CCDC57 (coiled-coil domain containing 57): is active in, IBA
- CCDC61 (coiled-coil domain containing 61): located in, IEA; ISS
- CSTPP1: is active in, IEA | located in, IEA
- FOPNL (FGFR1OP N-terminal like): located in, IEA; ISS
- KNSTRN (kinetochore-localized astrin/SPAG5 binding protein): is active in, IBA
- PCM1 (pericentriolar material 1): is active in, IBA | located in, IEA; ISS

Genes annotated directly: located in, IEA (36):
- BBS2 (Bardet-Biedl syndrome 2)
- BBS4 (Bardet-Biedl syndrome 4)
- BBS5 (Bardet-Biedl syndrome 5)
- CCDC112 (coiled-coil domain containing 112)
- CCDC66 (coiled-coil domain containing 66)
- CENPU (centromere protein U)
- CFAP263 (cilia and flagella associated protein 263)
- CYLD (CYLD lysine 63 deubiquitinase)
- DZIP1 (DAZ interacting zinc finger protein 1)
- EXOC7 (exocyst complex component 7)
- FNIP2 (folliculin interacting protein 2)
- HOOK3 (hook microtubule tethering protein 3)
- IFT74 (intraflagellar transport 74)
- KRT18 (keratin 18)
- LRRC49 (leucine rich repeat containing 49)
- MCRS1 (microspherule protein 1)
- MIB1 (mindbomb E3 ubiquitin protein ligase 1)
- MICALL1 (MICAL like 1)
- NEK1 (NIMA related kinase 1)
- NEK6 (NIMA related kinase 6)
- OFD1
- PARD6A (par-6 partitioning defective 6 homolog alpha (C. elegans))
- PATJ (PATJ, crumbs cell polarity complex component)
- PAX2 (paired box 2)
- PIBF1 (progesterone immunomodulatory binding factor 1)
- PIK3R5 (phosphoinositide-3-kinase regulatory subunit 5)
- PLK1 (polo like kinase 1)
- PRKCQ (protein kinase C theta)
- RAB11A (RAB11A, member RAS oncogene family)
- RASSF7 (Ras association domain family member 7)
- TACC3 (transforming acidic coiled-coil containing protein 3)
- TBC1D31 (TBC1 domain family member 31)
- TEX9 (testis expressed 9)
- TMEM63A (transmembrane protein 63A)
- TRAT1 (T cell receptor associated transmembrane adaptor 1)
- WDR90 (WD repeat domain 90)

Genes annotated directly: is active in, IBA | located in, IEA (8):
- C2CD3 (C2 domain containing 3 centriole elongation regulator)
- CCDC14 (coiled-coil domain containing 14)
- CEP131 (centrosomal protein 131)
- CEP290 (centrosomal protein 290)
- KIAA0753 (KIAA0753)
- SAXO6 (stabilizer of axonemal microtubules 6)
- SSX2IP (SSX family member 2 interacting protein)
- ZMYND10 (zinc finger MYND-type containing 10)

GO term: centriolar satellite
A small (70-100 nm) cytoplasmic granule that contains a number of centrosomal proteins; centriolar satellites traffic toward microtubule minus ends and are enriched near the centrosome.
Identifier: GO:0034451
Parent terms: is a cellular anatomical structure; part of centrosome
